# PMC7922135 F8

Organism: Homo sapiens
Source: Enrichr library PFOCR Pathways 2023
Set type: genes read from a pathway figure of a published paper
Resource: https://pfocr.wikipathways.org/

Genes (12):
BBC3, LATS1, LATS2, MST1, SMAD2, STK3, TAFAZZIN, TEAD1, TEF, TP53, TP73, TRP73

Study: PMC7922135
